iModulon: UC-7 iModulon
Species: Vibrio natriegens ATCC 14048
Database: iModulonDB, dataset precise104
Function: Unknown
Category: Uncharacterized
Method: independent component analysis of an RNA expression compendium
Expression variance explained: 0.59%

Member genes:
- PN96_RS04305: hypothetical protein
- PN96_RS20695: DUF2892 domain-containing protein [Inorganic ion transport and metabolism]
- PN96_RS23830: YnhF family membrane protein
- PN96_RS23845: hypothetical protein
- PN96_RS01900: glycosyltransferase family 2 protein [Cell wall/membrane/envelope biogenesis]
- PN96_RS01905: GtrA family protein [Intracellular trafficking, secretion, and vesicular transport]
- PN96_RS01910: DUF2029 domain-containing protein
- PN96_RS01915: class I SAM-dependent methyltransferase [Secondary metabolites biosynthesis, transport, and catabolism]
- PN96_RS01925: hypothetical protein
- PN96_RS03700: hypothetical protein
- PN96_RS05675: DUF2835 domain-containing protein [Function unknown]
- PN96_RS05770: hypothetical protein [Nucleotide transport and metabolism]
- PN96_RS05810: hypothetical protein
- PN96_RS06970: hypothetical protein
- PN96_RS07090: hypothetical protein
- PN96_RS07165: hypothetical protein
- PN96_RS07170: hypothetical protein
- PN96_RS07175: hypothetical protein
- PN96_RS07180: hypothetical protein
- PN96_RS08810: hypothetical protein
- PN96_RS08835: hypothetical protein
- PN96_RS08900: TnsA endonuclease N-terminal domain-containing protein [Function unknown]
- PN96_RS11645: helix-turn-helix transcriptional regulator [Transcription]
- PN96_RS11650: EAL domain-containing protein [Signal transduction mechanisms]
- PN96_RS12290: glycosyltransferase [Cell wall/membrane/envelope biogenesis]
- PN96_RS12295: glycosyltransferase [Cell wall/membrane/envelope biogenesis]
- PN96_RS12300: glycosyltransferase family 4 protein [Cell wall/membrane/envelope biogenesis]
- PN96_RS12305: oligosaccharide repeat unit polymerase
- PN96_RS12310: hypothetical protein [Coenzyme transport and metabolism]
- PN96_RS12315: flippase [Function unknown]
- PN96_RS12410: glycosyltransferase
- PN96_RS12415: glycosyltransferase
- PN96_RS12420: hypothetical protein
- PN96_RS12460: glycosyltransferase family 2 protein
- tnaC (PN96_RS24005): tryptophanase leader peptide
- PN96_RS17770: cold-shock protein [Transcription]
- PN96_RS17775: hypothetical protein
- PN96_RS18025: hypothetical protein
- PN96_RS18030: hypothetical protein
- PN96_RS18035: cold-shock protein [Transcription]
- PN96_RS19590: cold-shock protein [Transcription]
- PN96_RS19660: hypothetical protein
- PN96_RS19710: PRD domain-containing protein [Transcription]
- PN96_RS19910: helix-turn-helix transcriptional regulator [Transcription]
- PN96_RS21030: hypothetical protein
- PN96_RS23310: DUF3316 domain-containing protein [Function unknown]
- PN96_RS23395: YqaE/Pmp3 family membrane protein [Function unknown]
- PN96_RS23455: hypothetical protein
